Organism: Mus musculus
Source: miEAA, miRTarBase mature

microRNAs (1):
- mmu-miR-297a-5p

microRNA set: Slc6a7
